# Sexine

Organism: Homo sapiens
Source: Enrichr library Jensen COMPARTMENTS
Set type: proteins located in a subcellular compartment
Resource: http://compartments.jensenlab.org/

Genes (66):
A1BG, ABCA4, ACTG1, ADGRV1, ARL2, CDH23, CEACAM16, CEMIP, CEP63, CHST14, CNTN2, COCH, COL11A2, COL9A3, CRYM, CTSC, DDX3X, DIAPH1, DSPP, GJB2, GJB3, GJB6, GPSM2, GUSB, HTR2A,
KCNQ4, KNL1, LBX1, LHFPL5, MCPH1, MT-RNR1, MT-TS1, MYH9, MYO15A, MYO6, MYO7A, NFASC, NMUR2, NTF3, OTOA, OTOF, OTOG, PAX3, PCDH15, PEG10, PJVK, POU3F4, POU4F3, PTPRM, PTPRQ,
SLC20A1, SLC26A4, SLC32A1, SPEG, TECTA, TECTB, THOC6, TMC1, TMEM54, TMPRSS3, TMPRSS4, TNFRSF10B, TPH1, USH1C, USH2A, WFS1
